Disease: Distal sensory impairment
Species: Homo sapiens
Database: DisGeNET, all sources
UMLS: C1847584
Class: Finding

Score 0.3 or more (1):
ABHD12

Score 0.1 to 0.3 (85):
AARS1, KIF1A, CAV1, COX6A1, DYNC1H1, DNM2, TYMP, EGR2, GARS1, GBE1, GJB1, HARS1, HINT1, DNAJB2, HSPB1, IGHMBP2, KARS1, KIF5A, LMNA, MARS1, MME, MPZ, NAGA, NAGLU, NEFH,
NEFL, PDK3, SERPINI1, PMP22, POLG, SBF1, SCN4A, SOX10, TK2, VCP, XRCC1, GAN, YARS1, MTMR2, AIFM1, LITAF, SPTLC2, BAG3, MATR3, FIG4, MFN2, TFG, NDRG1, FBLN5, SPTLC1,
MORC2, CCT5, KIF1B, ATP13A2, PIK3R5, SACS, HSPB8, BSCL2, ATL1, GDAP1, APTX, MSTO1, IARS2, TDP1, JPH1, GJC2, SCYL1, PLEKHG5, PRX, TRPV4, GNB4, INF2, REEP1, COA7, SH3TC2,
SPG11, DDHD1, SBF2, MED25, C19orf12, LRSAM1, SLC25A46, MTRFR, FGD4, IBA57
